GO term: putrescine binding
Species: Pseudomonas aeruginosa PAO1
Database: Gene Ontology annotations
Description: Binding to putrescine, 1,4-diaminobutane, the polyamine formed by decarboxylation of ornithine and the metabolic precursor of spermidine and spermine.
Identifier: GO:0019810
Parent terms: is a polyamine binding; is a cation binding
Aspect: molecular function
Evidence codes: IBA biological aspect of ancestor; IDA direct assay

Genes annotated directly (2):
- spuD (putrescine ABC transporter substrate-binding protein SpuD): enables, IDA PMID:22300763; IBA
- PA5301 (transcriptional regulator): enables, IDA PMID:23794626

Genes annotated directly: enables, IBA (11):
potD, PA2592, PA4985, PA1410, PA0295, PA0323, PA0203, PA2711, PA0604, spuE, PA0602
